# regulation of establishment of protein localization

Organism: Sus scrofa
Source: Gene Ontology annotations
Aspect: biological process
Evidence codes: IEA electronic annotation

Any process that modulates the frequency, rate or extent of the directed movement of a protein to a specific location.

Genes annotated directly (1):
- CTSD (cathepsin D): involved in, IEA

Further genes annotated to more specific terms (231):
AACS ABCA12 ABCC8 ABCG1 ACD ACSL3 ADAM9 ADCY5 ADCY8 ADRA2A ADTRP AKAP5 ALDOA ALOX5 ANG APBB3 APOD APOE ARF6 ARHGAP44 ARRB1 ATP13A2 B3GAT3 BAG3 BAIAP3
BARD1 BCAP31 BLK BRSK2 C1QTNF3 C2CD2L CACNA2D1 CACNG4 CAPN10 CCL5 CCN3 CD2AP CDH1 CELA2 CEMIP CEP120 CEP131 CEP135 CEP290 CEP295 CHGA CHP2 CIB1 CLN3 CNST
CPAP CPLX1 DERL2 DERL3 DMAP1 DMTN DNAJA1 DNAJC1 DOC2B DRD3 DRD4 EDEM1 EDEM2 EFNA5 EMD EP300 ERBB2 ERP29 EXPH5 F1RTW1 F2R F2RL1 FAM170A FAM76B FERMT1
FGD4 FGG FOXO1 FRAT1 FRMD4A FYN G6PC2 GAPVD1 GAS6 GCG GHRL GIP GOLPH3L GPER1 GRIPAP1 HADH HCLS1 HDAC3 HMGCR HNF4A HYAL2 ICE1 IER3IP1 IFNG IL1A
IL4 IL6 INHBB INS IPO5 IRS1 IRS2 ISL1 ITGB1BP1 JUP KCNB1 KCNJ11 KIF20B KRT20 LEP LOC110257570 LRRC8A LYPLA1 LYPLAL1 MAVS MCU MDFIC MFF MIEF2 MLLT6
MLXIPL MTNR1B MYO18A NEUROD1 NFKBIA NNAT NOS2 NR1D1 NR1H3 NR1H4 OAZ2 OAZ3 OPRM1 OR51E2 OS9 P3H1 PCM1 PDCD10 PDX1 PGRMC1 PIK3R1 PIK3R2 PIM3 PKDCC PLA2G6
PLK3 POFUT3 POFUT4 PPARG PPIA PPID PPM1F PPP3CB PRP4K PTPN1 PTPN14 PTPN22 PTPN23 RAB11FIP3 RAB23 RACK1 RAN RANGAP1 RAPGEF3 RBP4 RFX3 RFX6 RHBDF1 RHBDF2 RIPOR1
RPH3AL RSAD2 RXRA SERGEF SH3TC2 SIRT4 SIRT6 SLC2A2 SLC8B1 SLC9B2 SNX12 SOX4 SPIDR SRI SRRM3 SSTR5 STOM STX4 STXBP4 SVIP SYT7 SYTL4 TARDBP TCAF1 TCF7L2
TERF1 TFAP2B TGFB1 TGFB2 TGFB3 TLR2 TLR4 TM7SF3 TMED10 TMEM181 TMEM97 TNF TPR TREM2 TRIM28 TRPM5 TRPV4 UBE2G2 UBE2J1 UBR5 UHMK1 USP7 VAMP4 VPS28 WRAP53
XPO4 YOD1 ZBED6 ZDHHC18 ZFAND1 ZPR1

Identifier: GO:0070201
Synonyms: regulation of establishment of protein localisation
Parent terms: is a regulation of protein localization
Regulates: regulates establishment of protein localization
Child terms with annotated genes: regulation of protein transport (211); regulation of establishment of protein localization to chromosome (5); regulation of protein targeting (12); negative regulation of establishment of protein localization (51); positive regulation of establishment of protein localization (141)
